Organism: Homo sapiens
Source: Enrichr library PFOCR Pathways 2023
Set type: genes read from a pathway figure of a published paper
Resource: https://pfocr.wikipathways.org/

Genes (29):
- ACTB (actin beta)
- APMAP (adipocyte plasma membrane associated protein)
- APOC1 (apolipoprotein C1)
- APOF (apolipoprotein F)
- C1QTNF4 (C1q and TNF related 4)
- CCL12
- CCL2 (C-C motif chemokine ligand 2)
- CD5 (CD5 molecule)
- CLEC3B (C-type lectin domain family 3 member B)
- CLU (clusterin)
- DBP (D-box binding PAR bZIP transcription factor)
- FANCD2 (FA complementation group D2)
- GSK3B (glycogen synthase kinase 3 beta)
- HAVCR1 (hepatitis A virus cellular receptor 1)
- HPR (haptoglobin-related protein)
- IFNG (interferon gamma)
- IGF1R (insulin like growth factor 1 receptor)
- IGFBP4 (insulin like growth factor binding protein 4)
- MPO (myeloperoxidase)
- NR1H3 (nuclear receptor subfamily 1 group H member 3)
- ORM2 (orosomucoid 2)
- RBP4 (retinol binding protein 4)
- SAA1 (serum amyloid A1)
- SAA2 (serum amyloid A2)
- SAA4 (serum amyloid A4, constitutive)
- SEC16B (SEC16 homolog B, endoplasmic reticulum export factor)
- SERPINF1 (serpin family F member 1)
- STAR (steroidogenic acute regulatory protein)
- TCL1A (TCL1 family AKT coactivator A)

Gene set: PMC8067192 F4
Study: PMC8067192
